fat cell differentiation
Xenopus laevis, Gene Ontology annotations

The process in which a relatively unspecialized cell acquires specialized features of an adipocyte, an animal connective tissue cell specialized for the synthesis and storage of fat.

Identifier: GO:0045444
Synonyms: adipocyte cell differentiation; adipocyte differentiation; adipose cell differentiation
Parent terms: is a cell differentiation
Child terms with annotated genes: white fat cell differentiation (1); brown fat cell differentiation (1)
Aspect: biological process
Evidence codes: IEA electronic annotation; ISS sequence or structural similarity

Genes annotated directly (2):
- foxo1.L (forkhead box O1 L homeolog): acts upstream of or within, ISS PMID:22510882
- psmb8.L (proteasome 20S subunit beta 8 L homeolog): acts upstream of or within, IEA

Further genes annotated to more specific terms (2):
ctbp2l.S, metrnl.L
